Disease: refractive error
Species: Danio rerio
Database: Alliance of Genome Resources disease annotations
Description: Deviations from the average or standard indices of refraction of the eye through its dioptric or refractive apparatus.
Identifier: DOID:9835
Synonyms: ametropia; ametropias; refractive disorder; refractive disorders; refractive errors
Parent terms: is a eye disease
Child terms with annotated genes: myopia (67); hyperopia (12)
Evidence codes: TAS traceable author statement

Associated genes (2):
- fbn1 (fibrillin 1): implicated, TAS (re12) PMID:35285860
- prss56 (serine protease 56): implicated, TAS (re11) PMID:35285860

Further genes annotated to more specific terms (78):
adora2aa adora2ab arr3a arr3b bmp4 cabp4 cacna1fa cacna1fb chn1 col1a1a col1a1b col2a1a col2a1b colec11 cpsf1 exorh foxl2a foxl2b gnat1 gnb3a gnb3b gpr179 grk1a grm6a grm6b
gucy2d gucy2f gzf1 hgfa hgfb igf1 lama2 loxl3a loxl3b lrit3a lrit3b lrp2a lrp2b lrpap1 lum mafba mafbb mfrp mhc2d8.45b1 mhc2dab mhc2dbb mhc2dcb mhc2dgb mmp2 myrf
nog1 nog3 nyx p4ha2 parla parlb pax6a pax6b pde6b primpol rasgrf1 rho rhol saga sagb sall4 sco2 slc24a1 slc39a5 slitrk6 trpm1a trpm1b vdra vdrb vps13a
vps13c znf644a znf644b
